regulation of cytokine production involved in inflammatory response
Sus scrofa, Gene Ontology annotations

Any process that modulates the frequency, rate or extent of cytokine production involved in inflammatory response.

Identifier: GO:1900015
Parent terms: is a regulation of cytokine production
Regulates: regulates cytokine production involved in inflammatory response
Child terms with annotated genes: negative regulation of cytokine production involved in inflammatory response (13); positive regulation of cytokine production involved in inflammatory response (13)
Aspect: biological process
Evidence codes: IEA electronic annotation; ISS sequence or structural similarity

Genes annotated directly (5):
- ALOX5 (arachidonate 5-lipoxygenase): involved in, IEA
- LEP (leptin): involved in, ISS; IEA
- MAPK14 (mitogen-activated protein kinase 14): involved in, IEA
- NOS2 (nitric oxide synthase 2): involved in, ISS; IEA
- TREM2 (triggering receptor expressed on myeloid cells 2): involved in, IEA

Further genes annotated to more specific terms (25):
ABCD1, ABCD2, ADCY7, APOD, CD6, CHRNA7, CLEC7A, F2, HIF1A, HMOX1, IL17D, IL17RA, IL17RB, IL17REL, IL6, JAK2, MACIR, MIR324, MYD88, NFKB1, NFKBIA, RELA, TLR3, TLR4, TLR6
